# Regulatory T(Treg) cell, Intestine

Organism: Mus musculus
Source: CellMarker 2.0
Tissue: Intestine
Condition: normal

Marker genes (14):
- CCL21: experiment (PMID 32923152)
- Itgae (integrin alpha E, epithelial-associated): reported as CD103; experiment (PMID 32923152)
- Foxp3 (forkhead box P3): experiment (PMID 32923152)
- Cd247 (CD247 antigen): experiment (PMID 32923152)
- Cd4 (CD4 antigen): experiment (PMID 32923152)
- Rora (RAR-related orphan receptor alpha): experiment (PMID 32923152)
- Irgm2 (immunity-related GTPase family M member 2): experiment (PMID 32923152)
- Maf (MAF bZIP transcription factor): experiment (PMID 32923152)
- Herc6 (hect domain and RLD 6): experiment (PMID 32923152)
- Nt5e (5' nucleotidase, ecto): experiment (PMID 32923152)
- Tgfbr2 (transforming growth factor, beta receptor II): experiment (PMID 32923152)
- ST6GALL: experiment (PMID 32923152)
- CCLL7: experiment (PMID 32923152)
- CCLL9: experiment (PMID 32923152)

Cell Ontology: CL:0000815
Papers: Colon-specific immune microenvironment regulates cancer progression versus rejection. Oncoimmunology 2020 (PMID 32923152)
